# Apneic episodes precipitated by illness, fatigue, stress

Organism: Homo sapiens
Source: Human Phenotype Ontology gene annotations

Recurrent episodes of apnea that are precipitated by factors such as illness, fatigue, or stress.

Genes with this phenotype in their diseases (3):
- CHAT (choline O-acetyltransferase): congenital myasthenic syndrome 6 (OMIM:254210)
- CHRNE (cholinergic receptor nicotinic epsilon subunit): congenital myasthenic syndrome 4A (OMIM:605809)
- PDHA1 (pyruvate dehydrogenase E1 subunit alpha 1): pyruvate dehydrogenase E1-alpha deficiency (OMIM:312170)

Identifier: HP:0002872
Synonyms: Episodic apnea induced by febrile illness or stress
Parent terms: is a Apnea
